Organism: Homo sapiens
Source: Enrichr library ARCHS4 TFs Coexp
Set type: genes whose expression correlates most with the named gene across public RNA-seq samples
Resource: http://amp.pharm.mssm.edu/archs4

Genes (299):
ABCC1, ACCS, ACIN1, ACTR2, ADCY7, ADGRE2, ADGRE5, ADPGK, AEBP1, AFF1, AHNAK, AHR, AHSA2P, AMPD3, ANKRD13A, ANKRD28, ANXA11, APBB1IP, ARHGAP4, ARHGEF2, ARHGEF6, ASXL2, ATP10A, ATP11B, ATP2A3,
ATP2B4, ATP8B4, ATXN7, BAHCC1, BCL3, BHLHE40, BMP2K, BTK, CACNA2D4, CARD8, CARD9, CAT, CCND3, CD244, CD34, CD4, CD84, CDK6, CEBPB, CERKL, CFLAR, CHST11, CHSY1, CICP14, CIITA,
CITED2, CLCN7, CMAHP, CNTRL, CPA3, CPT1A, CREG1, CSF1R, CSGALNACT2, CSRNP1, CTDP1, DEF6, DENND3, DIAPH1, DNAH1, DNM2, DOCK10, DOCK11, DOCK2, DOCK8, DPP7, DRAM1, DYRK1A, EDEM1, EHBP1L1,
ELF1, ELF4, ELK3, ELK4, EMB, EMILIN2, EML3, ERAP1, ESYT2, ETS2, ETV6, FAM117A, FAM78A, FBRS, FCHSD2, FERMT3, FES, FHOD1, FLI1, FLT3, FMNL1, FOSB, FOSL2, FUT4, GAB2,
GAK, GBGT1, GFI1, GLIPR1, GNA15, GNAI2, GOLGA8J, GRAMD4, GRK2, GSDMD, HCLS1, HDAC7, HGSNAT, HHEX, HIPK1, HLX, HNRNPUL1, IFI16, IKZF1, IL17RA, INPP5D, IQGAP1, IRAK3, IRF2BP2, ITGA4,
ITPR2, ITSN2, JUND, KCNAB2, KDM2A, KHNYN, KLF13, KLF6, KLHL6, KMT2D, LAIR1, LAPTM5, LCP1, LCP2, LENG8, LGALS9, LMO2, LPCAT2, LRCH4, LRRFIP1, LYL1, LYN, MACROH2A1, MAN2B1, MAN2B2,
MAPK14, MAPKAPK2, MAPKAPK3, MBNL1, MCL1, MCTP2, MED12, MED13L, MED15, MEF2D, MFSD1, MGAT1, MLLT6, MLXIP, MPO, MRTFA, MS4A3, MSN, MSRB3, MXRA5, MYADM, MYB, MYH9, MYO15B, MYO18A,
MYO1G, MYO9B, NADSYN1, NBEAL2, NCKAP1L, NCOR2, NFKB1, NFKBIZ, NRROS, NSMAF, NUP210, OSBPL3, OSBPL5, OSM, OTUD4, P2RX1, P2RY8, PARP4, PARP8, PARVG, PIEZO1, PIK3AP1, PIK3CG, PIKFYVE, PIWIL4,
PLCB2, PLEK, PLEKHM1, PLXND1, PML, PPM1F, PPP1R18, PPP6R1, PPTC7, PRKCD, PSTPIP2, PTBP3, PTPN6, PTPN7, PTPRE, RAB44, RAC2, RAPGEF1, RASSF1, RB1, RCSD1, RELT, RFLNB, RFX8, RHEX,
RHOG, RILPL2, RIN3, RNASE2, RNF169, RP11-488L18.4, RPS6KA1, RREB1, SAMSN1, SATB1, SBNO2, SEC16A, SEPTIN6, SERPINB1, SETD1B, SF1, SH2B3, SH3BP2, SH3TC1, SLC12A6, SLC38A10, SLC43A3, SLFN11, SMARCA2, SMCR8,
SMG1, SP100, SPN, SPTLC2, SRRM2, STAT5A, STAT6, STING1, STXBP2, SUN2, SUPT6H, SYK, SYNE3, TAGLN2, TAP2, TBC1D2B, TEP1, TESPA1, TFEC, TGFB1, TGFBR2, TGOLN2, TIFAB, TLN1, TMEM127,
TNFRSF1A, TNFSF13, TNRC18, TPP1, TPT1, TRAPPC10, TRIM25, TRIM38, TRIM56, TRIP12, TRPM2, TRPV2, TTC7A, TYK2, UBA7, UNC13D, VAV1, VAV3, WDR1, WIPF1, ZFP91, ZNF469, ZYX, ZZEF1

Set: RUNX1 human tf ARCHS4 coexpression
